Organism: Homo sapiens
Source: ChEA3 tissue library, innate immunity
Content: genes co-expressed with the factor in samples of this tissue

Co-expressed genes (300):
ADGRL2, TJP1, TENM3, MID1, PAX3, LRRC4C, EFNB2, MYH10, SOX9, DZIP1, FZD3, CACHD1, MAGI1, ST8SIA1, MN1, VANGL2, MPDZ, TMEM47, TOX3, COL4A5, ENAH, ZNF532, FAT3, SGCB, DACH1,
SMARCA1, JAM2, FIGN, DLG5, ABI2, ZIC3, CRB2, ZNF536, WNT3, SCRN1, PCDH7, ROBO1, ANK2, ZFHX4, PLXNA2, TMEM200C, SYT11, MCC, LRP6, SDK1, GRIA3, YAP1, PDZRN3, CDH2, DDAH1,
MYEF2, PCDHB2, ZNF711, STOX2, ELMOD1, CNN3, CTNND2, PTPN21, MAGI3, PPP1R9A, MAP6, FAM171B, ZIC1, MMP16, ERBB4, LRCH2, NCKAP1, KIAA1549L, PARD3B, PGAP1, ZNF608, SPTBN1, NCAM2, ANKRD50, ZIC4,
NOVA2, IRS1, SLC35F1, PAM, SLAIN1, MEGF10, POU3F4, CRISPLD1, DCLK2, YES1, ADGRB3, PFN2, PNMA2, FNBP1L, PRICKLE2, PCDHB10, SEMA6A, IGDCC4, PREX2, WWTR1, DCLK1, RP3-403A15.5, RAB6B, DPP10, CCDC102B,
RUFY3, FMN2, NOS1AP, AKT3, AFDN, PCDHA6, ARHGAP21, RFX3, GRIA1, RCN1, GPR161, RBFOX2, RFX4, PCDHGB6, LRRN3, POU3F3, MAPK10, PARD3, POU3F2, GPM6B, DYNC1LI2, TRIM2, WNK3, NBEA, PODXL,
NEO1, PTPRD, KIF5A, PCDHGB7, GRIA4, PCDH17, LRP2, ADGRL3, MEX3A, KIAA1549, TENM2, EPB41L4B, ASXL3, FAM171A1, VGLL3, LRP4, PCDH10, PEG3, NINL, CXADR, SCN3A, DENND2A, GAB1, CELSR2, TMEM178B,
SORBS1, MBOAT2, ARHGEF25, ARK2C, RCN2, WASF3, MAP2, GOLGA2P10, FIBIN, CNTNAP2, NRCAM, SRGAP3, PDE3A, KIF5C, LIFR, PCDHB5, FKBP9, SOX11, CSRNP3, MAP1B, NAP1L1, AUTS2, ZIC5, KIF21A, TSPAN6,
FAT4, SOX1, PYGO1, TMEM132C, CADM2, CLIP3, ROBO2, NLGN4X, NMNAT2, PTPRF, KIF1B, BCL9, COL11A1, CAP2, DAB1, FSTL5, ST8SIA2, IL17RD, TCAF1, TMEFF1, SCHIP1, PLCH1, PON2, SGCE, PTPRZ1,
NFIA, FGF11, ZEB1, ZNF423, CASK, CACNA2D1, FLRT3, PPFIA2, AKAP6, SALL2, CBX1, ID4, LAMA2, NAP1L3, DBN1, SV2A, NOL4, EFNB3, NOVA1, AXIN2, NTRK2, PLS3, SERTAD4, KAZN, CLVS2,
KIF1A, FHOD3, NDFIP1, NPAS3, CADM3, ABAT, NR2F2, GRID2, SNAP91, SEPTIN3, RND2, LRRN1, TSPAN5, KCTD3, TTC3, DCX, JAM3, NRG3, PGAP4, LRATD1, LRRTM2, BOC, SEPTIN11, WNT7A, CHN1,
GPRASP2, CASD1, KIF3A, FBXO11, RUNX1T1, CDC42BPA, ARL10, ZFYVE9, AGAP1, CHST3, ZNF521, ELAVL2, CDH13, LYPD1, COL1A2, ADCY1, TRIM9, BICD1, ENOX1, PPP1R3C, CHL1, FEZ1, DAB2IP, MAP9, APP,
TRPC1, BCHE, MSL1, NES, BSN, PAK3, ANTXR1, TUSC3, IRX2, RCOR2, UNC5D, CNTN4, PNMA8A, KIF3C, QKI, RSF1, LRRC7, TUBB2B, DPYSL5, RELN, TAGLN3, DLG2, TEAD1, SHROOM3, IGFBPL1

Transcription factor: GLI3 (GLI family zinc finger 3)
